Organism: Homo sapiens
Source: Gene Ontology annotations
Aspect: molecular function
Evidence codes: IBA biological aspect of ancestor; IDA direct assay; IEA electronic annotation; IMP mutant phenotype

Genes annotated directly (2):
- MAU2 (MAU2 sister chromatid cohesion factor): enables, IMP PMID:22628566; IBA
- NIPBL: enables, IMP PMID:22628566; IEA

Complexes and other annotated entities (1):
- SCC2-SCC4 cohesin loader complex: enables, IDA PMID:22628566

GO term: cohesin loader activity
Facilitating a conformational change to load a cohesin complex around sister chromatids.
Identifier: GO:0061775
Synonyms: cohesin loading activity
Parent terms: is a catalytic activity, acting on DNA
